microRNA set: H2afv
Species: Mus musculus
Database: miEAA, miRTarBase mature

microRNAs (7):
mmu-miR-3102-3p, mmu-miR-546, mmu-miR-298-5p, mmu-miR-3089-5p, mmu-miR-5127, mmu-miR-1195, mmu-miR-150-5p
